Compounds and their targets, Probes & Drugs
Organism: Homo sapiens

Piperidine-1-carboxamidine: PRSS1 (biochemical pActivity 6.44); F2 (biochemical pActivity 6.82)
OTAMIXABAN: PRSS1 (biochemical pActivity 6.52); TMPRSS2 (inhibitor; biochemical pActivity 6.21); F10 (inhibitor; biochemical pActivity 9.4; cellular pActivity 7.77; drug target)
DX-9065A: PRSS1 (biochemical pActivity 6.7); F10 (biochemical pActivity 7.7)
RPR128515: PRSS1 (biochemical pActivity 7.16); F10 (biochemical pActivity 9.05)
GR-133686: PRSS1 (biochemical pActivity 7.16); F2 (biochemical pActivity 7.85); CTRC (biochemical pActivity 7.16)
PD059664: PRSS1 (biochemical pActivity 7.74); F2 (biochemical pActivity 6.64); F10 (biochemical pActivity 9.57)
CVS-2359: PRSS1 (biochemical pActivity 7.91); F10 (biochemical pActivity 6.17); F2 (biochemical pActivity 9.85)
PD119630: PRSS1 (biochemical pActivity 8.1); PLG (biochemical pActivity 8.09)
PD128986: PRSS1 (biochemical pActivity 8.11); PRSS2 (biochemical pActivity 8.11); PRSS3 (biochemical pActivity 8.11)
US9024044, 62: PRSS1 (biochemical pActivity 8.29); TMPRSS15 (biochemical pActivity 9.01)
MACROCYCLIC TRIPEPTIDE MOTIF: PRSS1 (biochemical pActivity 9.0); F2 (biochemical pActivity 8.39)
US9346821, A-20: PRSS1 (biochemical pActivity 9.27); TMPRSS15 (biochemical pActivity 9.03)
US8609715, B-61: PRSS1 (biochemical pActivity 9.3); TMPRSS15 (biochemical pActivity 9.89)
UK-156406: PRSS1 (biochemical pActivity 9.34)
US9024044, 3: PRSS1 (biochemical pActivity 9.38); TMPRSS15 (biochemical pActivity 9.54)
Ganhuangenin: PRSS1 (cellular pActivity 4.06); PRSS2 (cellular pActivity 4.06); PRSS3 (cellular pActivity 4.06)
PMID3514912C9: PRSS1 (inhibitor; biochemical pActivity 7.71); ACR (inhibitor; biochemical pActivity 8.48)
PD004417: PRSS1 (inhibitor; covalent)
PD194820: PRSS1 (inhibitor; covalent)
PD194823: PRSS1 (inhibitor; covalent)
PD194827: PRSS1 (inhibitor; covalent)
PD194957: PRSS1 (inhibitor; covalent)
PATAMOSTAT: PRSS1 (modulator)
PD193914: PRSS57 (inhibitor; covalent)
B3C: PRSS8 (inhibitor; biochemical pActivity 7.92)
BI-5524: PRTN3 (biochemical pActivity 6.44); ELANE (biochemical pActivity 8.4)
compound 11 [PMID: 29442501]: PRTN3 (inhibitor; biochemical pActivity 8.27)
Diallate: PSBA (biochemical pActivity 4.06)
ISOPROTURON: PSBA (biochemical pActivity 5.5)
FENURON: PSBA (biochemical pActivity 5.6)
HEXAZINONE: PSBA (biochemical pActivity 6.96)
WAY-614824: PSD (biochemical pActivity 5.01); ARF6 (biochemical pActivity 8.01)
NAV-2729: PSD (biochemical pActivity 5.8); ARF6 (inhibitor; biochemical pActivity 6.0); SLC27A2 (cellular pActivity 5.2)
PD166168: PSD (biochemical pActivity 6.6); ARF6 (biochemical pActivity 9.6)
AZ4800: PSEN1 (inhibitor; biochemical pActivity 7.59)
PD144686: PSIP1 (biochemical pActivity 4.38)
HDGFRP2/PSIP1-IN-1: PSIP1 (biochemical pActivity 4.42); HDGFL2 (biochemical pActivity 4.42)
US9132129, Cpd047: PSIP1 (biochemical pActivity 5.31)
US9132129, Cpd023: PSIP1 (biochemical pActivity 5.34)
US9132129, Cpd002: PSIP1 (biochemical pActivity 6.26)
